GO term: oxygen transport
Species: Xenopus tropicalis
Database: Gene Ontology annotations
Description: The directed movement of oxygen (O2) into, out of or within a cell, or between cells, by means of some agent such as a transporter or pore.
Identifier: GO:0015671
Parent terms: is a gas transport
Aspect: biological process
Evidence codes: IBA biological aspect of ancestor; IEA electronic annotation

Genes annotated directly (2):
- ngb (neuroglobin): involved in, IBA
- xgb (x globin): involved in, IBA

Genes annotated directly: acts upstream of or within, IEA | involved in, IBA (14):
hba-l3, hba-l4, hba1, hba2, hba3, hba4, hbe1, hbe1.2, hbg1, hbg2, hbz, LOC100216007, LOC101735171, XB5745823

Genes annotated directly: acts upstream of or within, IEA (4):
- gby (globin Y)
- hba-l5 (alpha globin larval-5)
- cygb (cytoglobin)
- hbd (hemoglobin subunit delta)
